HOXC5 (homeobox C5) (part 2 of 2)
Homo sapiens, GTRD 20.06

Method: at least one ChIP-seq meta-cluster of the factor in the promoter, -1000 to +100 bp from the transcription start site

Bound genes, continued:
ARFGAP2 PEX5 GATAD2A UBC UBE2V2 C2orf68 TTC5 KCNMA1 ECI2-DT DNAJC7 LIMS1-AS1 PABPC4L AP003419.3 KNSTRN RTN4 IFI16 HILPDA-AS1 NDUFS2 DYNLRB1 IQCH NIPA1 LIG4 TTC19 ENSG00000256591 HDAC8
SPRING1 POLR2J3-UPK3BL2 ALCAM CBL OR7E14P ENSG00000274760 ENSG00000258017 DNAAF19 ENSG00000276302 IL6-AS1 ENSG00000279430 PRNP AC245014.3 LINC02582 ZSWIM4 PDLIM1 PMEL SBDS LTAP1 MNX1 SH3BP4 SIDT2 IPO4 ENSG00000236617 RPL21P25
GRPR ENSG00000251396 TSSK3 ENSG00000272617 PARP14 TBC1D1 ZNF8-DT CHD1 TXNDC9 STAG2 NDST2 RCE1 LAPTM4A STEEP1 C9 FBH1 ST7L SMARCD3 SPRY1 MICAL1 VIRMA TTBK2 MAP2 AC078828.1 AC123595.1
PRPF38A FCHO1 GEMIN6 XIRP2 ADGRG1 KHK ENSG00000255835 AC010486.2 HAUS5 KCTD21-AS1 MRPL44 RBM3 CHPT1 ENSG00000223768 CFAP52 PDE2A BCCIP CCRL2 BKGD RN7SL635P PSMD2 ENSG00000233975 ZNF800 HTR7P1 RERG
B3GALNT2 PDE8A TRAF3IP2-AS1 ALDH1B1 ENSG00000262660 UBE2G2 ZMPSTE24 MIR4521 PLEKHA8 ENSG00000279320 SWAP70 ENSG00000260927 CD274 LOC102606466 RRM2B PIK3R3 ENSG00000196605 RARS2 GADD45GIP1 CUTC KIAA1217 PUS7L MCPH1 DYNLL2 SLC6A6
PLAGL2 SMG5 SKIDA1 DIP2A ENSG00000253603 AC108134.2 TMEM63A AC129492.2 ARHGAP17 SNORD115-3 ABL1 PEX10 LOC101927588 SNX16 ADAM15 AC090607.5 SPOCD1 ENSG00000242073 ENSG00000271991 SUGCT INO80C FBXW8 SH3TC2-DT DRC12 GRAMD1C
PLEKHG2 ECHDC1 COA1 HINT3 NDUFAF6 ROBO1 TNFRSF8 TLCD3B IRF9 ATP1B1 NOL9 ENSG00000259316 SLMAP POLE2 KMT2D AAGAB TMEM131 RPS4X SNORA49 FTCD MRPL27 BNC2-AS1 IER5L PRAME-AS NMNAT1
PAAF1 POT1 ACOX2 ATP8B1-AS1 RNA5SP44 HPS1 RBBP8 AL513314.2 TTLL7 TICRR MEIS2 DHX8 UBQLN1 RPS6KA2-IT1 CSF2 ZNF566-AS1 BBX SURF2 RBM17 P2RY2 CHCHD3 POMGNT1 AL353740.1 MAP2K5-DT ENSG00000262099
TRBV30 ZNF774 MKRN2 LCMT2 NME9 ENSG00000245768 NSL1 CHEK1 RER1 CENPH TAOK1 SLC25A46 ENSG00000200084 ENSG00000273432 ENSG00000277444 HADH ZNF791 TUFM BTAF1 WDPCP NKAP PRPF8 ENSG00000235214 MKLN1 SRSF7
SHARPIN PLCE1 NDP KBTBD2 METAP2 ENSG00000272869 ENSG00000279362 EPS15 DDX23 PRPF6 ZMYND12 ABI2 ENSG00000254554 MUC22 AC022034.4 ENSG00000230385 GBE1 MMP14 CIMIP5 ENSG00000267764 LOC101927687 LINC00607 ESRRG PMPCA GBX1
ATP9B ENSG00000276141 NEMF ENSG00000223899 CCDC88A CPS1 ARL6IP1 JAG1 AC025262.1 FAM120B SMG8 RNU6-579P ZC3H12C NUDCD2 FCF1 KLHL4 FOSL1 ABHD14A ENSG00000229947 MR1 EIF3H TMEM248 MTHFD2 MMACHC TAF5
CDK11A LINC02777 YIPF3 FBXL2 EVI2A STARD3 CCNH ZBED6 MRPL39 EEF1E1 ANKLE2 TMEM144 ENSG00000224727 XDH ZHX3 MIR155HG ENSG00000140650 DCTPP1 ENSG00000244153 TFIP11-DT SPRY2 BANF1 VXN JUND GARRE1
NHP2 RPL22 IMPDH2 NEK2-DT ENSG00000251161 TUBGCP5 NDUFV1-DT SCARNA2 GAS2L3 ENSG00000258998 LRP11-AS1 KANK1 RPSAP52 PASK FBXL12 LOC101927822 ABI3BP RNU6-826P ELF3 ENSG00000245552 SNX15 LMBR1 DEDD LINC00680 TFIP11
PRELID3BP5 DYNLT2B LRRTM3 ENSG00000225234 ENSG00000235910 ENSG00000249738 ACAA1 GORAB-AS1 TDRKH-AS1 GLI1 ENSG00000239828 HBS1L SMARCAL1 CRYL1 EVA1A-AS FEZ2 MIR449C AKAP6 PPP3CA CISD1 ENSG00000247199 GMPPB FAM133A ADPRS EMC3
ADPRHL1 ROBO4 BICD1 ARID1B XKR9 PUS1 LOC124902062 TLK2 BOD1L1 LOC100129456 MSH5 CDC37L1 CYB561A3 SCYL1 PLOD2 SUSD6 HM13 WDR45B ITGB8 SRPRA AMPD3 TBCB TJAP1 GLIPR1L2 ENSG00000280671
IFIT2 TBX6 LINC00601 FICD KDM1A ST7-OT4 NOTCH2P1 TYW3 WDR77 YBEY MDC1 UQCR11 GMDS ENSG00000283580 ENSG00000271538 ENSG00000230124 KCTD9 KIFC2 ZSCAN16-AS1 DBR1 TIPARP DYRK4 UNC13B ATP5PF DNA2
AC005908.2 RCOR1 ENSG00000266891 PREX1 OXA1L-DT ALG8 SMC5 AL109945.1 PEX2 FAM89B DEF6 RPL23AP66 VPS33B-DT AC099508.1 RASA2 SYNPO2L-AS1 C2CD5 UEVLD MIR5696 SHOC2 ERAP1 LINC02980 AC135048.3 C10orf143 ZC3H6
ENSG00000272994 CDKN2C CCDC126 ENSG00000216378 ADCK5 ARHGEF10L SATB2 ZC3H10 RBL2 HIBCH CHCT1 CNBP SCFD1 MIR4744 ENSG00000272081 UBAP2 ENSG00000251011 KDM4C ATP6V0B PCDHGB2 WDFY1 IRF2BP2 SEL1L3 INTS6-AS1 AC022509.4
GPR107 FPR2 NEK1 AC092807.3 AC012358.3 MAPK6 EIF2AK3-DT DNAJC28 AC083880.1 FOXA2 RPS28 ARHGEF28 ENSG00000241383 CRISPLD1 MRPS35 LINC00662 FOXP1 ABCC3 ENSG00000277583 EP300 ENSG00000268133 ENSG00000229498 DNAJB5 AC084018.2 PRH1-PRR4
SORD2P CCR5AS LARS1 TRIR ENSG00000236136 MTCL1 HIVEP1 GLG1 PIM1 HS3ST1 ZEB2 MSH5-SAPCD1 SNORD12C LYPLAL1-DT SRP72 FKBP8 ZNF440 RNF145 KDM7A NEMP2-DT EXOG C1orf174 AC087749.2 CTPS2 BCKDHB
ENSG00000235911 PHOSPHO1 SPICE1 STX6 PIRAT1 ENSG00000237298 VPS41 ENSG00000249599 ENSG00000254678 LINC02015 LINC00973 ENSG00000279164 PIGT AC027335.1 AL513412.1 RNF130 ENSG00000260173 ENSG00000215440 IGF2BP3 ENSG00000256861 TBC1D19 VCPKMT COL12A1 CALD1 RBM5
TNK2 RMRP KIF15 RPL26 DBNDD2 DMAC2L USP40 ELMOD3 TACO1 ATL1 ARHGAP21 ENSG00000242154 FAM13A TAF1A LOC105369167 ZNF558 EIF1B RDH5 PAOX ADGRL2 AC051619.8 SLC27A4 C5AR1 COPZ1 TVP23B
SLC16A1 CDH2 RNF32 ENSG00000280155 PCNX3 PALLD KBTBD4 HLA-H HAUS8 ENSG00000243280 AL591222.1 ECT2 SLC22A4 PLS3 AC087190.2 GEMIN2 RNA5SP144 SDF2 CYP2R1 LOC284788 DRAM1 AC009478.1 SCYL2 C4orf46 ENSG00000245750
PDK2 COQ4 FHL2 NES TMEM185B MYO1B AC137630.3 COMMD9 RTL8C IRF2BPL WDR74 DNAJB2 ENSG00000259060 TACC2 PNPO RPL19 CHD9 RCAN3 H2AC7 SPINK13 SYS1 ATN1 HSPD1 RBM42 PPP6C
TMEM243 MAPKBP1 ENSG00000224032 OSBPL1A ABHD16A SAMD14 PSMC1 ZNF263 FLNA HAPSTR1 CALM1 BZW2 GUSBP5 COPS2 INSR AL592430.2 ITGB3 GPI OR13G1 DMAC2 TMEM205 ATPAF2 EXT1 HPD FKBP3
PCNX4 AL162311.3 CBLB AL445490.1 USP42 ARL2-SNX15 ENSG00000280042 SLC20A2 ARHGEF6 HAPLN1 PKD1L2 LZIC ZNF225 AC015813.4 SCEL LARP4 KLF7 SCG5 SEC23B MAP9 TEX48 SH3BP1 ENSG00000273345 TRCR1 MECOM
B3GNT5 ASPSCR1 TOR1A H4C8 OSGEPL1-AS1 C15orf40 PTK2B AC008438.2 PHPT1 RPLP0P12 ARHGAP11B-DT TACC3 DCAF16 ALKBH3 MIR99AHG C1orf116 PGS1 FRA10AC1 STK36 LYPD1 CACTIN ENSG00000264289 MYO18A TTC23L TGILR
PRKG1-AS1 RAB37 PLEC PHC3 MCL1 IL23A JUNB PDS5A MYOM3 TIMM9 ARHGAP24 KMT2A ENPP3 CDS2 UBE2F ZNF878 FOXRED1 FLJ33534 NDUFS3 MRPL47 NLRP3 MMP10 POLD4 LUC7L2 SVIL
PRP4K ACSF3 GUSBP1 TRAPPC4 DCLRE1B CCNG1 JPX MIR3622B TOB2 ENSG00000272762 ALKBH6 MIB2 ENSG00000270069 TGFBR3 ENSG00000275559 ENSG00000259562 PPP1R2 ZNF503-AS1 INTS1 CCDC122 ARAP1-AS2 PSTK VLDLR-AS1 LOC101927572 Z99943.1
FANCD2 ZSCAN9 MTMR11 ENSG00000249776 SRGAP1 RPH3AL RPL38 TSACC TRANK1 OSBPL10 CIZ1 SLCO4A1 ATG2A NKX3-2 FOXK2 NPLOC4 KRT75 SUCLG1 CAB39 HACD2 CPSF4 CTCF RNF168 PURB DPY19L2P3
GEN1 BZW1 TYK2 SYT1 RAB6A CEBPZ AP000769.2 GNL1 CFAP410 GCLC ERH EGFLAM LINC01623 ENSG00000266373 TIMM10B SNX12 ENSG00000257345 MMRN1 ENSG00000279029 STXBP3 NEK10 EHD2 CD82 LMO7 SNAPC1
TBC1D13 AL357314.1 COX20 LOC124902453 KCMF1 METTL2B ZNF3 AL137856.1 AVL9 RTL8A MAOA DIAPH1 SLC67A1 PSMC2 DCTN5 IFI27L2 SHF RNPS1 GNPNAT1 BCAS4 PRCP ESRRA TRAPPC14 CHD2 OASL
DIXDC1 TSTD2 SLF1 ENSG00000248515 AMOTL1 GSPT2 CAPZA1 HUWE1 STT3A TRGV9 MAX ARF1 LOC124904411 TUBB8 ENSG00000215790 CDYL MIR4289 ZNF416 PRKRIP1 SNX17 EFHC1 KRAS WDR13 CORO6 ARL13B
CYC1 BORA OR10J6P CNTROB MRPS9-AS1 RABL2B NLRX1 EXOSC6 LRRC47 MTSS1 CCDC159 JTB NUP107 ENSG00000264845 MAN1A2 ORC4 CDKL3 S100A14 RTF2 MPLKIP NOXA1 DOCK10 FRS2 IL6R AC027237.4
UPF2 TSPYL4 FBF1 PLEKHA7 AC254633.1 LINC00578 TEX15 RNU4-18P VPS25 ZNF138 HRH1 DENND5A UTS2B LRBA AFF1 KDM3B ENSG00000278144 STARD13-AS FBXO46 ITGB1-DT PPP1R8 SNW1 TMEM132A PALB2 ANG
AL390066.1 BBC3 TLNRD1 ZNF772 TIGD1 RPL9 TBC1D31 PRELID3A AAAS FAM3C RUSC1 PLET1 HEXIM2 NSUN6 GIPC1 AC079305.1 CIC NDUFV1 PPCS ENSG00000267740 GDF15 PKM ENSG00000217801 RGS6 MTERF4
HNRNPL UBE3D MRPS18A INTS11 AC020910.5 ENSG00000237193 ANK3 FDXACB1 ENSG00000240429 ENSG00000248587 USHBP1 MKRN1 GPM6A UMPS AC009093.4 NKIRAS2 EMG1 CELSR2 HTD2 LINC01133 SURF1 LONRF3 AC005696.1 RN7SKP276 TMEM186
NSMCE3 AL645941.1 CRTAM RNU6-144P PNP ENSG00000226864 ID1 DNAJC27-AS1 LOC101927259 ENSG00000206828 DENND4B LIMK1 TSG101 CEP170 SH3D19 RPS20P25 CDIN1 CHD1L CCNI NUBPL NEAT1 ENSG00000254262 PRPF38B KIAA0040 H2BC11
COX6CP5 RPL23AP79 DEPDC1 OGFOD2 PABPC4 TMX4 TLCD1 ROMO1 GTSE1-DT ENSG00000181135 AP006748.1 CLK2 CFAP54 CHD8 OXR1 COMTD1 C2orf42 AC063962.1 PRO1804 HMSD KLHL7 MAP3K4 RAPH1 VPS13D AC008083.3
LGMN ENSG00000267395 IRAK4 SPOP SCAPER CSRNP3 NPM3 CTB-30L5.1 SLC36A4 COX18 OXA1L DHFR PXMP2 MIR3973 OXCT1 MICALL1 WDR7 PLPP3 FCSK ZNF251 FRG1HP CTTNBP2NL PRCC CCDC163 AC027117.1
AC103724.3 AC096745.2 GULP1 C6orf141 AOPEP SLC25A39 LINC01767 PCMTD2 ASB2 DYSF PSMB7 AJ009632.1 NRF1 RGS20 MARCHF7 CENPU MRPL38 NRBF2 ENSG00000275294 SCNN1A ENSG00000248807 ZNF575 GREM2 AC034223.1 ANXA2R
DNAJB4 GDF5 SEPTIN9 STK3 ANTXR2 CLU LINC01895 NCAPG2 AL008635.1 ZNF609 MISO1 CLDND1-AS1 C10orf88 CSPP1 STMP1 VPS51 GORAB ENSG00000255517 FCRL4 ENSG00000281126 MINCR AL139246.4 DNASE2B ENSG00000229970 STAT1
P3H1 AC008522.1 SEC61G-DT POLG-DT ENSG00000271919 OVOL1 GPANK1 ZNF76 FAM66C SNORD15A MAML2 RNVU1-27 SEPTIN7P9 BUD13 ZNF547 HEBP1 FZD2 RGS9 XRCC2 KMT5C ERCC1 MLLT3 AL161668.1 SAAL1 SIVA1
ACYP2 ENSG00000235549 NFYA ENSG00000263020 SLC39A13 RNVU1-15 SAPCD2 TXNRD1 ENSG00000225173 GOLT1B TSPAN8 GTF2B LTBR ATAD3A CPA4 NFKBIB MED13L NDUFA7 MROH8 ENSG00000227722 NAPG ZNF22-AS1 NUTF2P6 THUMPD1 NDUFA10
PSMB4 TOMM40L ENSG00000258793 WWC2-AS1 TUBB8P1 RFXAP H2AC11 ZNF670 ZNF658 DALRD3 CHMP4B LMLN AC015813.1 SLC25A32 SDCCAG8 AP3S2 ZNF311 LOC390332 SEC13 LCDR ENSG00000252284 ARIH1 FUBP3 BIN1 PTMA
ENSG00000233081 ZNF652 UTP23 SRFBP1 MTA2 ATP2C1 TWF1 HDAC5 DDX25 ATRN ENSG00000226652 KIF18B ENSG00000260342 AC103591.3 LYSMD3 FAM86EP ATP6V0CP3 AGK-DT CPEB4 GIPR ENSG00000237945 HOXB3 GINS3 GEMIN7 CTDSPL
S100A1 GOLM1 AC009126.1 AC064801.1 UGGT1 NLRP12 SLC1A1 DAPP1 AGGF1 PLAC9 GNE NPR3 PYROXD2 TRMT2A ENSG00000228201 DGCR6L SCRIB LINC00922 GREB1L-AS1 NMD3 CWC15 TMPOP2 OTUD7B LOC101929609 NSMCE2
CHRNA1 JKAMP RABAC1 MAPK3 SPECC1-DT MRPL55 USP38-DT SNAPC5 ADAMTS6 OSER1 PGBD4 AL121890.5 RWDD2A PLEKHB1 TEAD1 SRI LOC124906140 BAZ2B CCDC12 TOR1AIP2 SLC1A4 RNVU1-4 ENSG00000260526 NAA50 SLC7A6OS
LRRK1 RNU6-411P MED31 YPEL1 ENSG00000253434 CLEC16A HSPE1 ENSG00000267322 NIP7 LAMTOR5-AS1 RFT1 MCAT PHF21A NRBP2 SZRD1 ENSG00000283352 MBD6 AC078846.1 ENSG00000266202 HGF AL023806.1 UMODL1 CYB5D2 AL590714.1 DNAAF10
CAV1 LOC100130801 SLC25A4 RNGTT SERP1 ARL5B DESI2 TFDP2 PRIM2 ENSG00000270896 MAPT LOC102723834 C20orf203 KPNA2 KRTAP2-4 PRKAB2 RAB12 ENSG00000255136 MIR4645 TBC1D8-AS1 LAS1L NUTM1 AL392046.1 TRMT44 MCM8
AMZ2P1 NDUFB4P10 COIL RABEPK ENSG00000239944 EXOC1 DNAJC2 FRG1 TATDN1 EBP DNAJB11 AC004839.2 HOXA10 SERPINB7 TAFA2 SIRT2 WRAP73 SERPINB8 ENTPD6 PSG8-AS1 ENSG00000260608 ENSG00000251151 ENSG00000264920 ZFR FGF5
TUBGCP3 VPS37B HCG27 ENSG00000255292 GFPT2 FAM133B AP006621.4 CSNK1D RAB4A-AS1 AC103949.1 ARFIP2 SACK1A LINC01849 ALKBH2 ZNF503 FBXW7 MEF2C HMGN2 KBTBD6-DT SEPTIN4-AS1 ZNF613 HEIH ZCCHC4 RPS7 KNL1
ATP6V1G2 UQCRBP2 DHX30 EGR2 ENTR1 IL20 UQCC1 AP5M1 RPS6KC1 SKA2 CALM2 AC073283.2 MIR6815 TYW1 SAXO1 PRPF40B SLC11A2 NCBP3 MBD5 H2AC12 C11orf65 STX16-NPEPL1 CTSZ ENSG00000250330 AC011601.1
MIR3165 VIM ZNF587B DSE TDRKH CFAP20DC-AS1 ENSG00000218180 SPECC1 RRM1 MAP2K2 SLITRK6 GLIS1 CSNK1E CPOX CRYZL2P KATNBL1 ZFPL1 ARMC7 BLOC1S5 CIDECP1 GPR156 RBM25 ATXN2 IL17C LOC100422287
EDRF1-DT LRRC1 SBF2 RPS23P5 GNPAT SGSM3 TUSC2 TSSC4 ENSG00000198106 RPS2P37 HECTD1 GAPLINC SEC22B SLC27A5 UTRN AC008735.2 PSMD1 COPS7A AL133410.1 HMGB3 ENSG00000256514 SPRED1 PIK3R2 VSTM5 GOLGA7
DRC3 ZFP36L1 SLC2A4 AC104777.1 CASTOR3P CRBN CLK3 NXPH4 PEX3 ENSG00000203441 TTC7B TRUB1 BDH1 SETD1A THAP1 SIAH1 AL355472.2 STXBP5-AS1 MAK16 WDR83 SETX DGCR8 SNAI2 LENG8 ASB1
H2BC8 HSPE1-MOB4 SP3 EEPD1 ZEB1 SPRYD4 C4BPB LOC105375635 TRIP6 DIO3 NGEF DIAPH2 ENSG00000274430 ZSCAN26 PIEZO2 APP ENSG00000227799 TRIM34 TM9SF2 SMIM36 PCDH10 ESF1 KANSL3 MTHFD1L PRORSD1P
CLDN7 LOC124902847 ENSG00000272274 MAPK1IP1L ENSG00000227610 MIX23 EVA1A IKZF4 LINC01944 L3HYPDH LDHA ATF3 LINC00592 LOC124905119 ARFGEF1-DT NCOA7 PSMD14-DT NUP58 AC005342.1 NICN1 ZNF12 SEPTIN7P1 SEC23IP CEP83-DT KPNA6
TMEM184A NADK ENSG00000268163 LINC00941 FHAD1 TCERG1 SNORD114-28 POLE IL11RA SNTB2 EPM2A AC009961.1 SRSF6 LOC100506235 RAB30-DT PTCD2 MED24 ZNF461 PYCR1 LOC105370777 LINC02324 KIAA1586 RNF181 AL352984.1 CRK
IFTAP ZNF7 TSHZ1 ENSG00000245526 LINC02608 BRD2 GPNMB FANK1-AS1 IGF2BP2-AS1 WDR25 ENDOG MARS2 ENSG00000279962 GTSE1 RN7SL736P MYPN ENSG00000263293 TMCO2 CALR3 TCP1 CEP112 TM9SF4 H4C3 DNAAF5 THOC2
ENSG00000256098 MIR550B1 USP11 CUL4A DTD1 SLC22A23 CTNNA3 ANXA11 TM4SF1 IFT74 SLC12A6 ZNF181 PRR14L CAAP1 C1orf226 AC010198.1 MACROH2A2 ENSG00000279140 MXD1 ENSG00000266969 LINC02541 LINC01322 YIF1A DEPDC4 ENSG00000273049
IDH3B TEDC1 F2RL1 ENSG00000254979 EPB41L5 TMEM101 SP100 ACP1 AL596247.1 ENSG00000246334 MFSD1 AKR1E2 LAMA3 ENSG00000263370 FARP2 TPM1 SERTAD2 NDUFAF5 TEPSIN EPHA4 SULT6B1 LOC100288637 FAM220A ENSG00000253822 WNT5A
ENSG00000225727 ENSG00000280277 TRIM15 CHCHD4 ST8SIA4 EXOC4 TM4SF19 TSEN15 MYO1D PRPF18 ENSG00000276784 TOMM7 ENSG00000232874 EBNA1BP2 SCAI ENSG00000260778 LRP5 MGLL AC106037.3 SGMS1 LINC01089 7SK LMBR1L SERHL LINC02875
CHST11 ECHDC2 TTC17 ALG1L9P MAPDA ENSG00000260101 TMX1 DSEL-AS1 MED23 MTND2P33 AL590787.1 PDIA3 ISG15 PIK3C3 FOXJ3 UBE2A ENSG00000282827 RHPN1-AS1 THADA PNPLA8 LMO1 PPP1R10 COPB1 AL355297.2 FARS2-AS2
UBA6 ARHGAP28 ENSG00000267340 AMD1 SPHK1 THEM4 AKAP8L SEPSECS NAPA SLC2A9-AS1 ADAM9 ABCB9 ENSG00000280331 ENSG00000273674 MAP3K9-DT MSMP ENSG00000265028 ENSG00000249312 AL139099.4 ENSG00000244619 FAAP24 COX6CP7 SYF2 CRLS1 MOCS2
AL050403.2 ENSG00000176124 PCBP4 PRDM1 SH3YL1 ISYNA1 NDUFA12 SERPINE2 HCG9 FKBP1A ENSG00000257137 ENSG00000255104 TMEM25 RNU6-821P NFATC4 C17orf67 KLF6 DRC4 LURAP1L-AS1 UBA6-DT TRIM5 MCCC2 TCF7 SPMIP4 AL359706.1
SMARCAD1 APBB2 MLEC LITATS1 DPCD KIFC3 AATF ENSG00000228624 DDX24 ASB5 TRIM41 SYT17 TRAV40 SBDSP1 LAPTM4B IFIT1 PEX1 OSER1-DT SRRT ENC1 SLC71A1 LIMS1 ENSG00000247699 CIAPIN1 ENSG00000268364
SGK1 ENSG00000269921 COQ5 SERTAD3-AS1 ACTG1 ENSG00000164053 CEP192 SDHD GLOD5 MRPL20 MSH3 PPP1R3F PRKG2-AS1 ENSG00000245904 MUCL1 USP35 STEAP1 MTMR4 ENSG00000256566 LMO4 ZSCAN23 KBTBD7 PLPP5 FAM161A ENSG00000271526
AP2M1 UBXN4 LINC01399 TMCO6 SS18L2 SELENOH CD59 PRTG HTT GNG5 RFFL ZEB1-AS1 MTHFR ENSG00000280400 PIGK AC092435.1 AL138831.2 MIR3611 ADSL HNRNPF FMNL3 C1D ADNP LOC105369306 LOC124903422
ILF2 EIF4E2 TOR1B PDCD4 NRAV NF1 Metazoa_SRP NUCKS1 ZNF462 MPND TRIM38 TOP6BL ENSG00000217643 CLIC1 CTTN SDSL ENSG00000257599 NDUFB9 TUBA4A CHPF2 FBXO28 SRP19 ENSG00000278334 C18orf54 KLRK1
AC073263.2 METTL25 UBXN7-AS1 SLC35A5 ENSG00000254929 SLC25A28 ADAMTS1 LINC01730 TPD52L1 ARSG FLVCR2 CTU2 ENSG00000227540 DUSP6 GARNL3 HGH1 ERICH6-AS1 KIAA1143 HELZ ENSG00000256155 SERTAD3 SPTLC3 TMEM222 TIMM29 PACRG
LINC00210 RSPO2 NUFIP2 CLEC2B MARF1 MRPL34 ATG7 AC004917.1 AC026316.2 EXOSC4 AC097532.2 AC053503.5 AC026124.2 CSTF3 PPP2R2A AC080129.1 CHAC1 EGFLAM-AS1 TSPAN13 LINC02882 UBE4B TRIM3 LINC00620 MTERF2 SORL1
TDP1 CUTA OTUD4 C20orf141 ISY1-RAB43 CCDC190 BRWD3 PDE4D SMARCA2 COG8 PWWP2A RAB11FIP5 VDAC2 NOP58 RPL13 EIF4E RN7SL570P JMY ZCCHC8 PCBP1-AS1 POLG2 AC087521.3 ELOC CALCOCO2 VTA1
CRYZL2P-SEC16B BAZ2A JAKMIP2-AS1 ZNF8-ERVK3-1 SCNN1D TOMM22 CTNNBIP1 ZC3HC1 ENSG00000233860 DIO3OS CMTM3 AC068205.1 TNIP1 P4HA1 EFCAB11 TOPORS MAP7D3 DNAAF1 SSC5D SKI CFAP70 G6PC3 POLR2I TYW2 ERVK3-1
MSANTD3 GRK6 PLD1 SLC25A24 KDM5B ZNF114 BRSK1 RHOC H2AC9P KRT19 USP19 GLUL RGL2 ENSG00000213904 AL162171.1 PDXP-DT DBNL NOL11 ENSG00000226048 HAVCR2 ADAP2 FAM81A AC073896.4 FBXO45 LSM11
ZDHHC13 ATXN7L2 LINC02303 GGA1 PBX1 MBD2 KLHDC10 ENSG00000227671 CCDC196 LINC03146 MANSC1 ENSG00000225521 LIMK2 C3orf38 GLP2R LGR5 SLC44A1 IGDCC4 ZNF611 ANKRD16 CCT5 TMEM69 FIZ1 EPB41L4B RWDD3-DT
HIVEP3 SHROOM2 RPL36AP21 PDZD9 ENSG00000224671 GALNT3 NLGN1-AS1 LINC02944 PCNX2 HIF1AN ENSG00000224897 SNU13 C17orf75 SLC37A2 ZNF30 RASAL2-AS1 ENSG00000256083 RPL37 RN7SL208P AC245052.1 HBP1 PCBP2 IFRD1 ZNF134 MCOLN2
HOXA6 POLR2J4 CASC11 SNX1 YAF2 MIR7849 GRSF1 ENSG00000273137 SASS6 MGST1 ENSG00000259354 PFKM TPRA1 SH3BGRL3 SUSD1 AC092944.1 MISFA LPAR6 NSD2 NUP98 CLDN6 MGAT4B ENSG00000272438 ADCK1 PITPNM2
RPL6 PIP4P2 FSAF1 DDX39B-AS1 LAMB1 ZNF451 TMEM161B-DT AC114803.1 MACROH2A1 AC111149.2 ZNF276 ENSG00000259265 POU6F2 TRMO AC142472.1 ENSG00000261635 ZNF808 RPS5P5 DOT1L COPS7B UBASH3B ZDHHC5 LOC100507250 ZNF394 PHF12
SMIM20 AC020891.1 MMADHC ITGA6 BRCA1 ADAMTSL5 ZSCAN32 CSGALNACT1-AS1 MYO1C ENSG00000228350 RAB11B-AS1 CFAP68 TRIM69 ATP6AP2 RNF214 PHB2 FAM135A SART1 TSPYL1 PSME3 MAFK SEMA6D LOC101927344 ING3 GINS1
LINC00652 ZSWIM7 AF121898.1 NPAS2 ENSG00000279742 MIR7-3HG VSTM2L STX8 AL161640.1 CLIP4 USP54 RPL27A ENSG00000257763 HSD17B14 MBTPS2 ADAT1 GLTC1 TSHR AP001178.3 IMPG1 PTDSS2 L3MBTL4 PSORS1C1 ENSG00000197182 ENSG00000283619
SS18 KEAP1 PHLDB1 SNRNP70 CREB5 NUDT5 DKK2 MDP1 EPHA2 TAOK3 GFOD1 TFRC RRP36 HSPA1L DDX52 AC087289.2 AIG1 AC092807.2 RPS26 LARP1 THOC1 TIMM22 TRIM47 H2AC6 RAB5IF
UBE2V1 ENSG00000244560 SIPA1L3 H2AC8 RPS27 CYTH1 DDX47 MAP4 RMP64 CCDC47 LDLR FZD8 DNAAF11 PLEKHA6 YIPF2 MAGED1 ATE1 AL161937.1 COL7A1 EHD4 RAB3D HOOK2 MICAL2 LINC03014 SLC25A23
DUS1L PFKFB2 SLC17A8 MRM1 PPP3CB ERAP2 MRPL18 ZC3H7A ENSG00000223635 CAPN8 CHD6 ENSG00000224110 ARHGEF12 PPEF1 CPB2-AS1 AC092868.2 GALNT2 ENSG00000236677 CDK7 HERPUD1 LINC01291 HMGCL ZNF395 ARMH4 TLE6
RMP24 PMS2P3 AL691403.2 PEF1 GATAD2B SH2D5 SUPT4H1 LACTB2 RPGR LOC124902860 CHDH SPIDR MIR4999 RPP25L ENSG00000258404 ALG10B ENSG00000226472 WBP2 PABPC1 SNAP23 AC009812.1 FBXO34-AS1 AC025031.4 NINJ2 LYNX1
CPSF1 SNX5 AC010327.5 CEBPB-AS1 TSC22D2 AC017104.1 SLC24A4 AC093677.2 ZSCAN16 SMARCAD1-DT METTL13 EIF2AK4 CCNJL OTUB2 SUN1 TRADD TTC27 SH3RF2 SNAP47 MAP4K3-DT RETREG3 KHDC4 MRS2 MYL6B CDK19
BFSP1 EGLN3 MLLT1 PGAP6 PRMT7 ITGA5 HIST1H3B GAB2 TFEB WSB2 NDUFB7 FERMT1 HEATR5A CD80 NRP2 ENSG00000158169 AC009509.2 ENSG00000260328 ENSG00000259372 TRAJ7 TBC1D22A ENSG00000250264 LINC00910 RAD54L SQSTM1
NEMP2 LINC02458 HOXA11 HNRNPU HOTAIRM1 NCKAP5-AS2 PHYHD1 FGF7 LOC124902477 CAMK2B RNA5SP492 B4GALT4 ENSG00000167774 AC005609.5 SH2B1 CDC37L1-DT MIR191 DPYSL2 ZNF276-AS1 PPARG MAP4K5 COPS5 METTL15 DR1 VTRNA1-1
TMEM168 PFN2 SETDB1 PPP1R14B PTPN21 ENTPD3-AS1 TEX26-AS2 ENSG00000274823 ENSG00000246250 AC084125.1 STK40 NME1 DNMT3A KCTD5 ZNF521 ZC3H12A CHMP1B2P CMC1 AC096920.1 USP30 SIRT4 LOC101928893 ENSG00000262001 PARP1 HERC2P2
AUNIP ARHGEF2 EGF NR4A1 PSMB3 AC005972.1 PCLAF STAU2-AS1 PDSS2 RNU6-1039P LINC02889 GUSBP2 PCDH10-DT GADD45A RAB11B LINC01990 RPA3 UBQLN1-AS1 KDM2A ENSG00000249345 LYRM4 YAE1 CREBBP PRKCSH LOC105369908
PI4K2B EGLN1 UQCC6 PLGRKT EP400 GNAI1 GREP1 LOC730668 WDR26 ZNF106 AP003064.2 ENSG00000212127 RBM11P1 MIR4733 TMF1 SRPRB GART ENSG00000256377 INPP5E XTBD1 ZNF749 ELL2 ENSG00000260430 PRDX1 NBR1
PTCH1 ATF4 ZNF227 SLC33A1 SEMA4C TMED7 DELE1 SIM2 POLL LINC00339 CNN3 HMOX2 MS4A15 TMEM127 AC112721.2 CLEC2D AC099541.1 RN7SL3 ADTRP FANCM PITPNM1 PAX9 MAVS C19orf33 FBXO3
AC027031.2 VPS28 MSH2 ARHGAP42-AS1 RNU6-883P FUZ COQ8A PDIA6 RRP15 PLA2G4E-AS1 ABCD4 ENSG00000248288 TSTD3 POLD3 ARID1A ZNF721 WTAPP1 TFPT SSU72 JAGN1 BCAS2 RNU6-1031P DENND2B TUBAL3 AL645608.8
AC016831.1 ENSG00000236751 TCEAL4 SCO1 RUBCNL GALK2 RPF2P2 ENSG00000225720 PHGDH LMNTD1 CHIT1 IL6 RGS3 HMGB1P50 BCAP29 GDAP1 TERC ACP7 STX1A ZNFX1 ENSG00000244239 KTN1 C2CD3 RN7SL672P AMACR
EFHD1 SLU7 USP5 RDH10-AS1 NEUROD4 KIAA0319 IL33R AC010504.1 APAF1 NPTN CAMLG TBC1D12 ENSG00000272172 ZBTB10 BEND3 DAXX ZSCAN31 BUD23 PLIN2 SLC25A45 TNFRSF10C KDM5A INTS7 CDC123 MCC
SMARCD1 ENSG00000227330 VEZT MIR425 CEBPD DNAJB6 MPHOSPH9 ENSG00000186301 AL139807.1 LRP1 OTOGL NCEH1 LPIN1 AC079313.2 LOC105375992 STUM RABGGTA ARG2 PDE4DIP KIAA0825 MCTP1 OLFM1 EPHA5-AS1 AC019349.1 CARM1
COG3 ENSG00000224505 WDR38 ENSG00000280916 LOC101927018 LOC105375747 SNAPC3 SOD2 KBTBD6 ENSG00000232212 ABL2 RUSC1-AS1 SKA3 FBXO21 ADORA1 DHRS13 NUP188 ZBTB49 RASAL2 JAKMIP1 SYS1-DBNDD2 PTPN22 SNORD43 DFFB ENSG00000279925
METTL25B ZNF519 FAM171A2 RSBN1 TMED2 AL451042.1 RNU5A-1 ENSG00000229666 LEKR1 PRR7 TMEM237 TFAP2C DKFZP434A062 Y_RNA PPIH HYCC1 AP003064.1 HUS1 ZNF410 B2M MRPL12 RASGRP3 LINC01910 OARD1 WNK4
RNASE4 NLGN1 HOPX LRP10 ENSG00000258993 GAS2L1 STK10 AL691482.3 LINC02366 DNAJC18 CTNND1 INTS6 COQ3 EVPL METTL9 LOC105374780 SCAMP1 PSD3-AS1 PPARD LINC00160 H1-4 MIR620 CHMP2A DAAM1 SLC35F5
STIM1 PHACTR4 PRKCE JMJD1C TAB3 EXD1 PYCR2 AC008147.1 ANKRD54 ANGPTL6 WDR1 ANKRD55-AS1 LINC01775 OSCP1 B3GALNT1 ATP5PO ZNF475 SLC26A8 BEGAIN PRR11 HYAL4 STPG2 ENSG00000280050 ENSG00000253477 RAPGEF2
APH1A ENSG00000267334 PGD MANEA-DT ENSG00000242911 FGF18 ENSG00000236352 ENSG00000259053 AC093512.1 BGLAP MIR4439 ZNF226 TPP2 UXT RPS15 C1QTNF1 PSMB1 VAMP8 EPHB3 ENSG00000277694 ENSG00000254842 LINC01812 SLC12A8 MOB1B MDH1
ADGRG6 CHI3L2 ACVR2A RNU6ATAC32P CNIH2 DAW1 MRPL9 PCDHB2 EPG5 TTF1 RPAP1 PAK2 ENSG00000277072 FAM117B VPS37D ATP5MJ SLC4A2 BCL2A1 ENSG00000267110 TMEM39A CTH PPP1R14B-AS1 ENSG00000255641 MRPS27 LAMTOR3
TM4SF19-AS1 SLC35F6 NFKBIL1 USP14 NDUFA11 FMO4 PKP2 ARFGEF1 LOC105373496 THTPA DNAL4 ENSG00000233858 PHF19 AC013451.2 DISC1 DCP1A ZNF425 ENSG00000214369 LOC101927253 LOC389602 ENSG00000145075 H2BC18 NANS DUSP16 RERGL
LINC02453 IER3 GNPTAB AC005154.3 BNIP1 ZNF652-AS1 CP FLOT1 KANSL2 E2F6 ARRDC3 SEMA5B EIF3E DDX11L10 LSM6 ENTREP3 NOL6 MYL6 MRPS10 SCRN2 WDR62 ENSG00000279022 AKT3 PCDH1 ENSG00000254854
EPB41 ENSG00000224063 SLC26A5 CGGBP1 SNORD58B DSTN BCAT2 FBXO31 DPP3 ENSG00000203321 TPRG1 ANXA2 SKP1 VPS52 RIOK3 PSMB6 AL033504.1 STRN3 UTP25 CDYL-AS1 ATP6V1A CDAN1 EME1 S100A2 HOXA-AS3
LOC124904154 LAMA1 NT5DC3 LRRC4C PIGB ANKRD13C ZNF175 LOC124904686 RAG1 HOXB9 LAMA2 SYNM SLC9A1 GDE1 NET1 MAPK10 VPS35L AMN1 MIR7-3 KRTAP5-14P RNU6ATAC39P MCM5 DDR1 ITGA3 PTPRG-AS1
HERC5 RTN3 FAM149B1 PLEKHM1 C19orf44 ZNF670-ZNF695 TXK ENSG00000241990 MCFD2 RPP40 AGAP2-AS1 KIF1B DRG2 ANAPC15 RPL21P18 GSTA4 HAUS2 LINC00687 MFF ZMAT2 MRFAP1L2 NLGN2 ROBO3 ZC3H4 DENND3
AC009495.3 HCFC1 CS ANKS6 GZF1 MYH9-DT UROD AC005537.1 BRMS1 NAIF1 CPNE8 HERC3 SF3A1 AC242426.2 ENSG00000204709 BFAR ANAPC5 ENSG00000227036 MRPS31P5 CALCOCO1 SETD3 ARL6IP4 LINC01350 NWD1 ENSG00000277108
ENOX1 YAE1-DT FRYL ZNF697 RHBDD1 EGFR LINC01919 CYRIB LONP2 LOC105379109 RNY4 NOA1 ELFN1-AS1 CAPZA2 CENPS RASL11A LINC01537 AL353651.1 APOL2 LOC101929106 CEP15 IPO13 RPL17-C18orf32 CLCN3 SYNJ2
CMPK2 CHILL1 STX7 DNAJC24 CNTN2 ACTR6 NDFIP2-AS1 RBPJ CD151 RAB5B MYO1E GAB1 FARSA DSCC1 RPL21P122 ZNF687 ADO SEMA6C PRELID3B BPHL RETSAT EMC9 ABHD12 LOC105373418 BOLA3
FMN1 CELF1 DDC-AS1 UPP1 NEURL3 HEATR5A-DT SORBS2 ENSG00000162840 UBQLN2 ORC3 COMMD4 SEPTIN11 FAM114A2 NFYC OR2A5 GCDH SNX10 YKT6 VWA8 COA4 ENSG00000273654 KCNQ1OT1 NFYB UQCRB-AS1 ZNF641
ZNF264 CDC42EP2 DMAP1 MIF LRRC37A3 TTLL1 CCT6A AC003685.1 SYNE1 AL358933.1 KPNA1 AC010883.1 TEX2 KLF17P2 ENSG00000249129 RABGEF1 SNORD84 ZNF35 SCAND1 PPIA ZNF433-AS1 PXN SNX19 AC132872.1 HOXA7
IL1B ENSG00000004866 CXXC4-AS1 ZNF280C PSMD11 PEMT NDUFC2 CCDC83 TARS2 LINC02615 WDR11 SPRY4 WDR70 ISLR2 FAM178B TENM4-AS1 PTCD1 LINC02709 PDCD1LG2 CD68 AC010201.1 RNU6-681P ENSG00000257379 YBX3 MAPKAPK5
BHLHE40 NKIRAS1 DDX55 METTL3 LINC01444 ENPP2 LEO1 NELFB RIGI TBP AL356488.2 AL139383.1 AL158152.2 INHBA ERGIC1 AC037486.1 CLNS1A ACER3 OTULINL ZNF83 TRBV8-1 PRH1 ENSG00000242147 AC011990.1 MIR128-1
MIR100HG PEPD RWDD1 ENSG00000227492 AGBL5 RNU6-117P GOLGA8B RBBP7 ENSG00000111850 CDH8-AS1 SMAD3 TRMT1 DDAH1 ETV6 ZMYND11 CEP104 PDHX GABPA AC010654.1 AC004869.2 ALG9 ZNF165 POLA1 SCAT1 PPA2
AC092675.1 ANKS1A MFSD11 ENSG00000184220 BAALC AP000688.3 TUBA1A RND3 TRPC6P5 ENSG00000282988 PSMD9 GPATCH2 TAF13 ATMIN LTBP1 SSBP2 ZNF217 TOB1-AS1 ASPM IFITM2 AC073957.1 ENSG00000214826 GSTCD MTRF1 ENSG00000260493
RAET1L TENT5D PAN2 ZNF786 SLC18B1 MYCBP2 H2BC7 SLC41A2 XPOT RPS6P17 GNA13 KLRC2 ZNF324B FAAP100 ADCY6-DT CCT4 ENSG00000267280 HMGXB4 ENSG00000223745 AL161756.1 MRPS30-DT GOLGA3 GPRC5A CCDC177 UBA5
REXO4 GAD1 SEC14L1 ENSG00000237021 MAP2K6 SPART PHC2 ENSG00000180071 FHIP1A-DT SEC62 TMEM41B RNU6-678P ENSG00000280351 NSMCE1-DT POLR2J CCDC85C LRRC49 PPHLN1 MZT2B NMNAT2 PARL ATXN3 TFPI AC092747.1 MEF2D
ECI1 ICMT-DT ARHGEF40 RAD23B ODC1 HROB HDGF TPI1 PMCH KIAA0319L ZNF233 ZNF705A MON2 TBC1D8 ZNHIT1 CLMP GNS POR LRCH3 UBE2D1 HCN3 FBXO34 TLN2 AL603840.1 AC124067.4
RASSF8 RPS19 KRT8 RNF222 DNTTIP2 ACTR3 MAL2 LRIG2 RNF123 CAMSAP2 E2F3 TFF3 COL14A1 STOML2 KIF22 AC068831.6 TNFAIP3 MIRLET7I FBXO42 SYT14 RTCB VPS33A EMG1-1 ENSG00000181222 KRTAP2-3
WWC1 ENSG00000214439 TRIO ZFHX4 ENSG00000230731 CLEC4OP GRIK1-AS3 TRMT10C MIPEPP3 ENSG00000255254 PDCL MAP3K11 TDP2 ZNF329 AC008080.3 SELENOW CDKL1 DNAJC1 TMEM232 FAM228B RAPGEF1 UBN2 AP4E1 DNPH1 PCID2
BRI3BP ENSG00000272894 ASAP2 ABCC12 SLC25A36 S100A10 UGT2B4 DDX46 PARVA BCKDK SKIL ENSG00000268750 MYOT AL033528.2 APP-DT LINC01978 CCND1 MANBAL DCPH1 MIR4505 GRN LYRM9 NIBAN2 AP005899.1 ZMYND10
AP4B1 HM13-AS1 MAPK14 DYNLT2 ATP6V0D2 OSGEPL1 GTSF1L AC127522.1 LINC00667 AC015795.1 FAM185A ZFHX3 ZNF681 TPRKB LOC124900316 FAM187A FH DHX33 ARID5B LOC124904542 LINC01970 PDCD7 NDFIP2 SRGAP3 ENSG00000257135
NR3C1 EDN1 RPL39 PPAN ENSG00000124593 SLC39A3 MSANTD2 REEP5 MIR9-3HG HMGCS1 DICER1 ENSG00000233396 AL034428.1 SLC4A7 GTF2A1-AS1 LOC124901405 ZNF678 ZNF692 PIH1D1 KLRD1 SNRPG TBXAS1 RPL3 VRK1 IFIT3
ELK3 ZMIZ1-AS1 FLVCR1 UBOX5 CKAP5 BACC1 ENSG00000233117 PICART1 PKP3 KIAA0930 ANKRD11 PSMB5 LRRC8A CENPF ARFRP1 G2E3 MIR4422HG PARN SIK3 UBE2E3 PPP2R5B SORBS3 TSEN54 SLC35B1 WWOX
GHR ENSG00000261220 RABGAP1L DZIP1L INTS2 PRKAG2 MCPH1-DT IGHMBP2 SLC30A5 ZFAND4 ENSG00000259003 IKBKG GMPPA ZKSCAN8 SDK2 LINC01547 COX7A2L RCAN1 MARK2 RAVER1 HSPA1A TENM1 LOC105377134 ENSG00000261067
